p-Hydroxyphenethyl anisate
Homo sapiens, Probes & Drugs

Targets (6):
- AMPC: biochemical pActivity 6.1
- MAPT (microtubule associated protein tau): biochemical pActivity 5.05
- NPC1 (NPC intracellular cholesterol transporter 1): biochemical pActivity 5.4
- RAB9A (RAB9A, member RAS oncogene family): biochemical pActivity 5.35
- RORC (RAR related orphan receptor C): biochemical pActivity 5.03
- SMN1 (survival of motor neuron 1, telomeric): biochemical pActivity 6.45
